RTN3
Homo sapiens, Harmonizome dataset Pathway Commons Protein-Protein Interactions

reticulon 3. This gene belongs to the reticulon family of highly conserved genes that are preferentially expressed in neuroendocrine tissues. This family of proteins interact with, and modulate the activity of beta-amyloid converting enzyme 1 (BACE1), and the production of amyloid-beta. An increase in the expression of any reticulon protein substantially reduces the production of amyloid-beta, suggesting that reticulon proteins are negative modulators of BACE1 in cells. Alternatively spliced transcript variants encoding different isoforms have been found for this gene, and pseudogenes of this gene are located on chromosomes 4 and 12. [provided by RefSeq, May 2012] (NCBI Entrez Gene Database, 10313)

Link: http://www.ncbi.nlm.nih.gov/gene/10313
Set type: interacting protein
Association: protein-protein associations from low-throughput or high-throughput protein-protein interaction data
Measurement: association by data aggregation

Genes (535):
ABR, ACAP2, ACOT11, ACSL3, ACTN4, ADAM10, ADRM1, AGK, AHNAK, AIDA, AKT1S1, ANKRD11, ANXA1, ANXA11, ANXA2, ANXA3, ANXA4, ANXA5, ANXA6, ANXA7, ANXA9, AP1G1, AP1M2, AP2A1, AP2B1,
AP3D1, ARAP1, ARCN1, ARF1, ARF4, ARFGEF1, ARFGEF2, ARHGAP35, ARHGAP8, ARHGEF10L, ARL1, ARL2, ARL6IP1, ARL8A, ASAH1, ASPSCR1, ATAD3A, ATAD3B, ATG5, ATG7, ATM, ATP2B1, ATP5F1B, ATP5F1D, ATP5PB,
ATP5PD, ATP5PF, ATP5PO, ATP6V0C, ATP6V0D1, ATP6V1A, ATP6V1B2, ATP6V1C1, ATP6V1C2, ATP6V1D, ATP6V1E1, ATP6V1G1, ATP6V1H, ATXN10, BACE1, BAZ1A, BAZ1B, BCAP29, BCAP31, BCAR3, BCCIP, BET1, BIN1, BLOC1S5, BLOC1S6,
BTRC, CAB39, CACYBP, CADPS2, CALR, CANX, CASK, CCDC50, CCND1, CDC42, CDC42BPB, CDC5L, CDIPT, CDK1, CDK4, CDK5, CENPV, CEP57, CERS2, CERT1, CFL1, CHD3, CHD4, CHMP1A, CHMP1B,
CHMP2A, CHMP5, CHP1, CISD2, CKAP5, CLTA, CLTC, CNN2, CNPY3, CNTNAP1, COG3, COG4, COMMD3, COPB1, COPB2, COPE, COPG1, COPZ1, CPNE1, CPNE3, CSNK1A1, CSNK2A2, CTNNB1, CTNND1, CUL1,
CYB5R1, DAGLB, DCTN2, DCTN3, DGKK, DGKQ, DIAPH1, DIDO1, DNM2, DNMBP, DOCK1, DOCK5, DOCK6, DST, DUSP3, DYNC1H1, DYNC1I2, DYNC1LI2, E2F1, ECSIT, EDC4, EHD1, EHD4, EIF2B1, EIF2B2,
EIF2B3, EIF2B4, EIF2B5, EIF2D, ELMO3, EPB41L2, EPHA2, EPS8, EPS8L2, EPS8L3, ERGIC1, ERGIC3, ERLIN1, ERLIN2, EXOC1, EXOC2, EXOC3, EXOC4, EXOC5, EXOC6, EXOC7, EXOC8, FASTKD4, FBXW11, FGD4,
FGFR1, FHIP1B, FLNB, FLOT1, FNBP1L, FRMPD3, FXR2, GAA, GBF1, GDI2, GIGYF2, GIMAP5, GLYR1, GNA11, GNAI1, GNAI2, GNAI3, GNAS, GNB1, GOLIM4, GOLPH3, GOPC, GOSR1, GOSR2, GPRC5A,
GRB2, GRIPAP1, GSK3B, HADHA, HADHB, HCFC1, HGS, HLA-C, HOOK1, HSD17B12, HSPA1B, HTT, ICAM2, ILKAP, IPCEF1, IPO9, IQGAP1, IQGAP2, IQGAP3, IST1, JAK1, KIF1A, KIF20B, KIF2A, KIF4A,
KIF5B, KIFC1, KLC1, KLC2, KLC4, LAMP1, LGMN, LGR5, LIN7C, LMO7, LRCH4, LRP10, LRPPRC, MAD2L1, MAP2K3, MAP2K4, MAPK1, MAPK14, MAPK3, MAPK7, MAPK8, MAPK8IP3, MAPKAPK3, MAPRE1, MARK2,
MAX, MCM2, MOSPD2, MSN, MTOR, MVP, MYH9, MYO7B, MYOF, NAPG, NCAPD3, NCAPG, NEDD8, NIBAN2, NRAS, NRBP1, NRF1, NSF, NSMCE3, NUDC, NUP50, OPTN, OSBP, OSBPL10, PARP2,
PDCD4, PDCD6, PDCD6IP, PDS5A, PDS5B, PGAM5, PHB1, PHB2, PIK3C2B, PIK3R1, PIN1, PIP4P1, PITPNA, PITPNB, PKN2, PLA2G4A, PLA2G4B, PLEC, PLEK2, PLEKHA2, PLEKHA5, PLEKHA7, PLEKHF2, PLEKHG3, PLEKHH1,
PLIN3, PLS1, PPM1A, PPP1CA, PPP1CB, PPP1R7, PPP1R9B, PPP2CA, PPP2R5E, PPP4R3A, PPP5C, PRAF2, PREB, PRKAB1, PRKAG1, PRKAR2A, PRKCD, PRKDC, PRTFDC1, PSEN1, PTGES3, PTK2, PTP4A1, PTPN1, PTPN9,
RAB10, RAB11B, RAB13, RAB14, RAB17, RAB18, RAB19, RAB1A, RAB21, RAB23, RAB2A, RAB33A, RAB33B, RAB35, RAB3GAP1, RAB43, RAB5A, RAB5B, RAB5C, RAB6A, RAB7A, RAB8A, RAB9A, RABAC1, RABEP1,
RABL3, RABL6, RAC1, RACGAP1, RACK1, RALA, RALB, RAN, RANBP1, RANBP17, RANBP2, RANGAP1, RAP1A, RAP1GDS1, RAP2B, RAPGEF4, RASL11A, RBX1, RHEB, RHOA, RHOT1, RHOT2, RIF1, RIMS1, RINT1,
RMND1, RNF213, RPS6KA5, RRAS2, RSF1, RSU1, RTN1, RTN2, RTN4, SACM1L, SAR1A, SCAMP1, SCAMP2, SCAMP3, SCARB2, SCFD1, SCFD2, SCP2, SDF4, SEC22B, SEC23A, SEC31A, SEC61A1, SEC61B, SEL1L,
SEPTIN10, SEPTIN11, SEPTIN14, SEPTIN2, SEPTIN7, SEPTIN8, SEPTIN9, SFT2D3, SGK3, SGPL1, SHB, SIGMAR1, SKP1, SLC25A33, SLC27A4, SLC30A9, SLIRP, SMAD2, SMAD4, SMC1A, SMC2, SMC3, SMC4, SNAP23, SNF8,
SNPH, SNX1, SNX12, SNX13, SNX14, SNX2, SNX3, SNX4, SNX5, SPECC1L, SPOP, SPTBN1, STAG1, STAM, STAMBPL1, STARD10, STARD5, STAT1, STAT3, STEAP3, STOML2, STX12, STX16, STX17, STX18,
STX3, STX4, STX5, STXBP2, STXBP3, SWAP70, SYK, SYNE2, SYNJ2BP, TAF1, TAGLN2, TAP1, TAP2, TBC1D15, TBC1D4, TEC, TERF1, TFRC, TJP1, TJP2, TLN1, TLN2, TM9SF1, TMED10, TMEM192,
TNFAIP8, TOM1, TP53BP2, TPX2, TRAPPC3, TRAPPC4, TRIM24, TRIM28, TRRAP, TXLNA, TXLNG, UBC, UCHL3, UGCG, UHRF1, ULK3, UNC93B1, URGCP, USE1, USH1C, USP8, USP9X, VAC14, VAMP3, VAMP7,
VAMP8, VAPA, VAPB, VASP, VAV2, VIPAS39, VPS16, VPS18, VPS25, VPS26A, VPS28, VPS29, VPS33A, VPS33B, VPS35, VPS36, VPS37B, VPS4A, VPS4B, VPS51, VTA1, VTI1A, WASF2, WASHC2A, WASL,
XPO1, XPO4, XPO5, XPO7, XPOT, ZFPL1, ZFYVE1, ZW10, ZWILCH, ZWINT
